Gene set: positive regulation of fatty acid metabolic process (GO:0045923)
Species: Caenorhabditis elegans
Database: WormEnrichr library Coexpression Predicted GO Biological Process 2018
Set type: genes predicted for the term from their co-expression with genes already linked to it

Genes (178):
pyp-1, pept-1, spl-1, etfa-1, C34C12.8, haf-9, aagr-2, pgk-1, cpz-2, pmt-2, cnnm-2, glo-4, bre-3, mans-2, sptl-1, fat-6, gpd-2, slc-25A10, asg-2, cpr-9, F35C8.5, haf-4, pcp-2, gsy-1, men-1,
vha-6, aat-6, rpt-1, gmps-1, cept-1, pas-6, asp-3, ZC434.9, unc-27, lipl-5, ppm-2, pcp-3, ric-7, coq-1, cyp-33C9, F32H5.1, got-1.2, nspg-6, pah-1, abhd-3.1, dhcr-24, snf-3, haao-1, upp-1, F09E5.3,
aman-3, tmem-135, tpi-1, pgp-3, AC3.5, adt-2, elo-5, Y7A5A.1, Y51A2D.13, C31H5.6, ctsa-3.1, kin-16, let-754, Y16B4A.2, phb-1, vha-5, uba-5, pmt-1, acl-7, aqp-7, T25B9.9, csq-1, bas-1, act-5, lpin-1,
gob-1, itr-1, gta-1, atp-5, Y22D7AL.10, trak-1, Y32F6A.4, bckd-1A, acs-1, asp-5, kat-1, scpl-1, abhd-3.2, strt-10, sma-10, catp-7, got-2.2, mpk-2, acox-1.4, asp-2, sgt-1, ctsa-2, pas-1, rml-1, hlh-11,
cpr-4, fshr-1, ucr-1, nuo-4, fath-1, mdh-2, phb-2, gtl-1, saeg-1, smp-2, R09F10.1, gly-5, tomm-40, vha-16, mtrr-1, zipt-2.1, abt-4, aagr-1, R07E3.1, eelo-2, gcp-2.1, svh-2, pcp-1, K12H4.7, tnt-2,
pcp-4, F56F10.1, nkb-3, sulp-7, lev-11, prdh-1, vha-14, cal-5, zip-3, wah-1, cyp-34A8, ech-7, hpd-1, srdh-1, oatr-1, coq-8, ltah-1.2, grd-3, art-1, mlc-1, gba-1, C04E12.4, hpo-8, hxk-2, apy-1,
C26B9.5, rhr-1, pyk-1, nhx-2, cri-3, cpr-5, elo-1, lfe-2, W03D8.8, nhx-8, hach-1, C18B2.5, elo-2, C01B10.3, nlp-40, R102.4, vha-4, bcat-1, B0303.11, cgt-2, dhs-28, ctsa-1.2, fitm-2, vha-12, cyp-35A2,
gas-1, hphd-1, ldp-1
